Gene list: GOBP_ERBB2_SIGNALING_PATHWAY
Species: Mus musculus
Database: MSigDB 2026.2.Mm, GO biological process
Description: ERBB2 signaling pathway
Exact source: GO:0038128

Members (23):
Cpne3, Hras, Nrg2, Tgfa, Egf, Myoc, Sos1, Mapk3, Ereg, Grb2, Raf1, Map2k2, Areg, Erbb3, Nrg1, Ptprr, Mapk1, Erbb2, Hbegf, Btc, Map2k1, Egfr, Erbb4
